Organism: Homo sapiens
Source: Enrichr library Rare Diseases AutoRIF ARCHS4 Predictions
Set type: genes associated with a disease
Resource: https://amp.pharm.mssm.edu/geneshot/

Genes (200):
AARS1, ABL1, ACTN4, ADAM15, AFG3L2, AHCY, AKT1S1, ALYREF, ANKRD52, AP3D1, ATAD3A, ATXN2L, BAG6, BLTP2, BSG, CAD, CALR, CANX, CAPRIN1, CARM1, CCAR2, CCDC47, CCT3, CCT4, CCT5,
CCT6A, CCT7, CDK16, CERS2, CHD4, CHERP, CLTC, CLUH, CNOT1, CRTAP, CTNNA1, DAG1, DAZAP1, DDB1, DDX21, DDX54, DHX37, DHX9, E2F1, EEF2, EIF3A, EIF3B, EIF3C, EIF4B, EIF4G1,
EIF4H, EPRS1, ERF, ETF1, FKBP4, FOXM1, FUBP3, GALNT2, GANAB, GARS1, GATAD2A, GCN1, GTF3C1, HDGF, HDLBP, HIRA, HMGXB3, HNRNPF, HNRNPL, HNRNPUL1, HSPA9, HSPD1, HUWE1, HYOU1, ICMT,
ILF3, IMPDH2, INCENP, INPPL1, INTS1, IPO4, IPO5, IPO7, IRAK1, KDM5C, KHSRP, KIFC1, KPNB1, LARP1, LMNB1, LMNB2, LRPPRC, LRRC59, MAZ, MCM2, MCM4, MFN2, MLEC, MOGS, MRPL37,
MYBBP1A, MYBL2, MYO1C, NACC1, NCAPD2, NCAPD3, NCAPG2, NELFB, NFE2L1, NOC2L, NOLC1, NOMO1, NOP14, NOP9, NSUN2, NUP188, NUP205, P4HB, PA2G4, PABPC4, PARP1, PDIA4, PES1, PIEZO1, PIP5K1A,
PKM, POLD1, POLRMT, PPM1G, PPP5C, PRKCSH, PRKDC, PRPF19, PRPF8, PRRC2A, PSMD3, PTBP1, PTPA, PTPN11, PYCR1, RACGAP1, RAD23B, RANGAP1, RCC1, RCC2, RNF40, RPN1, SCAF1, SCRIB, SDF4,
SEC24C, SEC61A1, SENP3, SERBP1, SF3B3, SHMT2, SLC1A5, SLC39A7, SLC4A2, SLC7A1, SMARCD2, SMG5, SMPD4, SND1, SNRNP200, SPAG5, SRRT, SSRP1, STIP1, SUPT6H, SURF4, SZRD1, TAF15, TAOK2, TFDP1,
THOP1, TOMM20, TPX2, TRAF7, TRAP1, TRIM28, TTLL12, TUFM, U2AF2, UBA1, UBE3C, UBFD1, UPF1, USP5, VARS1, VCP, VDAC1, WDR5, XPOT, YARS1, YBX1, YKT6, ZDHHC5, ZNF598, ZNF768

Set: Spondyloepimetaphyseal dysplasia X-linked
